GO term: positive regulation of smooth muscle cell apoptotic process
Species: Homo sapiens
Database: Gene Ontology annotations
Description: Any process that activates or increases the frequency, rate, or extent of smooth muscle cell apoptotic process.
Identifier: GO:0034393
Synonyms: positive regulation of SMC apoptosis; up regulation of smooth muscle cell apoptosis; up-regulation of smooth muscle cell apoptosis; upregulation of smooth muscle cell apoptosis
Parent terms: is a positive regulation of muscle cell apoptotic process; is a regulation of smooth muscle cell apoptotic process
Regulates: positively regulates smooth muscle cell apoptotic process
Child terms with annotated genes: positive regulation of vascular associated smooth muscle cell apoptotic process (9)
Aspect: biological process
Evidence codes: IDA direct assay; IEA electronic annotation; ISS sequence or structural similarity

Genes annotated directly (8):
- CDKN2A (cyclin dependent kinase inhibitor 2A): involved in, IEA; ISS PMID:20381282
- STUB1 (STIP1 homology and U-box containing protein 1): involved in, ISS; IEA
- FOXO1 (forkhead box O1): involved in, ISS
- MIR28 (microRNA 28): acts upstream of, IDA (occurs in vascular associated smooth muscle cell) PMID:32151690
- IL12B (interleukin 12B): involved in, IDA PMID:16942485
- BAG1 (BAG cochaperone 1): involved in, ISS
- IL12A (interleukin 12A): involved in, IDA PMID:16942485
- IFNG (interferon gamma): involved in, IDA PMID:16942485

Further genes annotated to more specific terms (9):
- MIR1-1 (microRNA 1-1)
- MIR140 (microRNA 140)
- MIR24-1 (microRNA 24-1)
- PDCD4 (programmed cell death 4)
- E2F3 (E2F transcription factor 3)
- ADCY10 (adenylate cyclase 10)
- SOD2 (superoxide dismutase 2)
- PPARG (peroxisome proliferator activated receptor gamma)
- MFN2 (mitofusin 2)
